Organism: Homo sapiens
Source: DIANA-TarBase v9

Targets supported by HITS-CLIP (3):
GNAO1, OXTR, SLC2A3

microRNA: hsa-miR-10394-3p
